oxaloacetate(2-) transmembrane transport
Caenorhabditis elegans, Gene Ontology annotations

The directed movement of oxaloacetate(2-) across a membrane.

Identifier: GO:1902356
Parent terms: is a oxaloacetate transport; is a carboxylic acid transmembrane transport
Aspect: biological process
Evidence codes: IEA electronic annotation

Genes annotated directly (1):
- slc-25A10 (Mitochondrial dicarboxylate carrier): involved in, IEA
